Organism: Homo sapiens
Source: UniBind robust binding sites
Method: ChIP-seq peaks with a well-placed motif match, within 1000 bases of a transcription start site; from most of the collection's experiments

Genes with a site, most supported first (2510):
MTCO3P12, MTATP8P1, MTATP6P1, RNF223, SDF4, B3GALT6, PRKCZ, PRKCZ-DT, ARHGEF16, DNAJC11, ENSG00000228750, ENSG00000289914, NECAP2, ENSG00000283773, MST1L, ENSG00000290851, ENSG00000286064, ENSG00000158747, MICOS10, MICOS10-DT, ENSG00000270136, ENSG00000289402, MUL1, EIF4G3, AL031005.2,
ENSG00000283234, ENSG00000229010, ENSG00000289014, ENSG00000232482, LOC107984928, FUCA1, AL031280.1, PAQR7, FAM110D, RPS6KA1, NR0B2, GPR3, CHMP1AP1, PTAFR, PHACTR4, AC092265.1, LAPTM5, LINC01778, HCRTR1, EIF3I, TMEM234, NHSL3, S100PBP, YARS1, ENSG00000278966,
AK2, AL513327.1, SMIM12, ZMYM6, ZMYM1, ENSG00000271741, THRAP3, STK40, MIR6732, RPS2P13, PABPC4, ZMPSTE24, ENSG00000259943, NFYC, ENSG00000272145, SCMH1, SCMH1-DT, AC093151.8, CFAP144, ELOVL1, ENSG00000288772, DYNLT4, ENSG00000290041, BTBD19, MMACHC,
CCDC163, ENSG00000227857, TSPAN1, POMGNT1, ATPAF1, MROH7, MROH7-TTC4, MYSM1, LOC101926907, PGM1, ACADM, ENSG00000230863, AC092807.3, MTF2, BCAR3, PRMT6, AL359258.2, HENMT1, AL160171.1, PRPF38B, ENSG00000290126, STXBP3, WDR47, PSMA5, GPR61,
GSTM4, LAMTOR5, LAMTOR5-AS1, CEPT1, DRAM2, CHI3L2, DENND2D, AL390195.1, KRT18P57, MOV10, LRIG2, LRIG2-DT, RPS2P14, PHTF1, RSBN1, AL137856.1, NRAS, SLC22A15, TTF2, CD101-AS1, SEC22B, ENSG00000233586, AC246785.3, AC245014.1, PDZK1,
LOC124904613, NBPF12, AC241644.3, ENSG00000206828, LINC00869, BOLA1, H2AC20, H2AC21, H2BC21, APH1A, C1orf54, RPRD2, MCL1, LOC107985203, CDC42SE1, MLLT11, PIP5K1A, ZNF687, ZNF687-AS1, PI4KB, AL391069.3, LCE1F, IVL, S100A8, S100A7A,
S100A16, CHTOP, CRTC2, SLC39A1, CREB3L4, TDRD10, SHE, ENSG00000289103, EFNA4, EFNA4-EFNA3, RUSC1, RUSC1-AS1, RXFP4, SLC25A44, MIR9-1HG, CFAP45, MIR4259, ENSG00000287040, DCAF8, DCAF8-DT, ENSG00000228917, NOS1AP, C1orf226, UAP1, ENSG00000259788,
AL358115.1, LINC00970, LOC101928596, ENSG00000285622, ENSG00000289466, SELL, FIRRM, METTL18, KIFAP3, GORAB, GORAB-AS1, PRDX6-AS1, PRDX6, CACYBP, LOC105371622, ENSG00000120341, C1orf220, AL137796.1, XPR1, MR1, ENSG00000290066, GS1-204I12.4, ENSG00000235083, RO60, UCHL5,
C1orf53, ASCL5, CSRP1, CSRP1-AS1, TIMM17A, PTPN7, RNU6-89P, PPP1R12B, ACTG1P25, ENSG00000291234, TMEM183A, ADORA1, ENSG00000234775, LINC01353, SNRPE, AL592146.1, ENSG00000236779, TMEM81, LEMD1-AS1, NUCKS1, SLC41A1, ENSG00000286619, PFKFB2, YOD1, CD46,
AL356310.1, ENSG00000185221, GPATCH2, SPATA17, ENSG00000228536, MTARC2, MTARC1, ENSG00000227925, CAPN8, AL591895.1, OBSCN, EGLN1, AL360006.1, AL160408.4, LINC01348, RBM34, ENSG00000289114, RPL23AP23, MTR, ENSG00000229112, WDR37, LOC124902532, LINC02669, ENSG00000288922, RN7SL445P,
ENSG00000242147, ASB13, FBH1, ANKRD16, KIN, ATP5F1C, ENSG00000289920, CDC123, NUDT5, PHYH, VIM, HACD1, ARL5B, C10orf67, C10orf67-AS1, MASTL, YME1L1, RN7SL241P, ZNF438, NRP1, PARD3, FZD8, BMS1, ZNF487, ENSG00000237590,
LOC102724323, PARGP1, TIMM23, NCOA4, AL138760.1, ERCC6, TIMM23B-AGAP6, TIMM23B, PARG, MBL2, TFAM, TMEM26, TMEM26-AS1, ADO, ENSG00000234102, DDX50, KIFBP, SUPV3L1, TSPAN15, AIFM2, ENSG00000237139, USP54, AC073389.1, SYNPO2L-AS1, BMS1P4-AGAP5,
GLUD1P3, BMS1P4, ENSG00000290737, AC063962.1, COMTD1, AL731555.1, AL356753.1, RNLS, ENSG00000289952, STAMBPL1, CPEB3, MARCHF5, ENSG00000232805, FRA10AC1, AL157396.1, LCOR, LOC112268065, GOT1, GOT1-DT, COX15, CUTC, ENSG00000285932, PPRC1, CUEDC2, STN1,
CFAP43, GSTO1, PDCD4, CASP7, TRUB1, RAB11FIP2, CASC2, EIF3A, PLEKHA1, AL157888.1, LRRC27, STK32C, AL451069.2, DEAF1, EPS8L2, CRACR2B, MOB2, CTSD, TRIM21, ENSG00000291144, HBB, LMO1, SWAP70, ENSG00000254554, LYVE1,
RASSF10, ENSG00000254670, LINC02683, COPB1, SOX6, LDHA, HTATIP2, QSER1, CD59, ENSG00000284969, ABTB2, PDHX, APIP, SLC1A2, SLC1A2-AS2, AC023442.3, MDK, AMBRA1, CKAP5, LRP4-AS1, ENSG00000271350, DDB2, NR1H3, ACP2, MADD,
MIR4487, RN7SL652P, KBTBD4, NDUFS3, BTBD18, TMEM132A, ENSG00000256196, SAXO4, RPS2P37, MTA2, TMEM223, MIR6514, WDR74, RNU2-2, NAA40, COX8A, ENSG00000256100, MACROD1, AP001453.2, GPR137, ESRRA, CCDC88B, RASGRP2, CDC42BPG, ATG2A,
TM7SF2, AP003068.1, AP000944.1, ENSG00000289883, SART1, BANF1, EIF1AD, AP006287.2, CCS, CCDC87, SPTBN2, PC, KDM2A, RPS6KB2, ALDH3B2, NDUFS8, GLTC1, CHKA, ENSG00000255236, PPP6R3, ENSG00000260877, LINC02753, AP000879.2, NADSYN1, RNF121,
XNDC1N, XNDC1N-ZNF705EP-ALG1L9P, LOC124902815, ENSG00000289625, AP002761.4, P2RY6, MRPL48, PGM2L1, AP001085.1, MIR548AL, RNF169, SPCS2, AP003031.1, LINC02761, ENSG00000255115, PCF11, CCDC81, MED17, IZUMO1R, YAP1, YAP1-DT, LOC102723838, MSANTD4, ZC3H12C, CFAP68,
FDXACB1, ENSG00000258529, TIMM8B, SDHD, ENSG00000255292, PAFAH1B2, ENSG00000254678, ENSG00000280143, AP000757.2, TMPRSS13, MPZL2, ENSG00000280032, ATP5MG, AP001267.1, ENSG00000285827, KMT2A, AP001267.2, ENSG00000255239, USP2-AS1, TRIM29, TLCD5, ARHGEF12, FYRD1, VSIG2, HYLS1,
LINC02730, SLC6A12, CD9, SCNN1A, TAPBPL, GAPDH, ENSG00000255966, PTPN6, C1S, CLSTN3, PEX5, AC018653.1, ENSG00000235868, SLC2A14, A2ML1, LINC00612, A2M-AS1, GABARAPL1, YBX3, DDX55P1, GPRC5A, H4C16, ARHGDIB, RERG, EPS8,
DERA, ST8SIA1, ENSG00000250166, ITPR2, ENSG00000288971, CCDC91, AC022364.1, ERGIC2, CAPRIN2, LINC00941, AC010198.1, RPLP2P4, FGD4, ABCD2, AC012038.2, TMEM117, PLEKHA8P1, ANO6, ENSG00000289046, SLC38A1, SLC38A4-AS1, AC004241.4, AC004466.1, HDAC7, ATP6V1FP2,
PFKM, ENSG00000269514, CCNT1, TMBIM6, COX14, AC074032.1, ATF1, LETMD1, GALNT6, SLC4A8, SLC4A8-AS1, ACVRL1, KRT80, KRT7-AS, KRT87P, ENSG00000287051, ENSG00000258253, ENSG00000257343, BTBD10P1, KRT8, TNS2-AS1, SLC61A1, ESPL1, TARBP2, MAP3K12,
ATP5MC2, ZNF385A, AC009779.5, ITGA7, CD63, PYM1, CS, ENSG00000257303, PAN2, BAZ2A, ATP5F1B, SNORD59A, MIR616, DCTN2, CTDSP2, LRIG3-DT, USP15, TAFA2, MIR6125, MIRLET7IHG, AC048341.2, ENSG00000290896, KICS2, ENSG00000243024, LEMD3,
LOC124902953, LLPH, LLPH-DT, NTAN1P3, SLC35E3, ENSG00000256678, ENSG00000289595, CNOT2, PRANCR, TBC1D15, MIR1252, ATP2B1, ATP2B1-AS1, ENSG00000257512, NDUFA12, SLC25A3, NR1H4, HSP90B1, TTC41P, MIR3652, AC089983.2, SLC41A2, TCP11L2, PWP1, SART3,
ENSG00000257221, ACACB, ATP2A2, ENSG00000289311, PPTC7, OAS3, TPCN1, AC079384.2, MAP1LC3B2, AC125603.1, RFC5, RAB35, RAB35-AS1, SIRT4, PLA2G1B, COX6A1, ENSG00000111780, SRSF9, P2RX4, TMEM120B, HCAR3, ENSG00000280138, PITPNM2, PITPNM2-AS1, MPHOSPH9,
MTRFR, ATP6V0A2, LOC105370047, ENSG00000256906, AC092850.2, ENSG00000279153, ENSG00000279283, ENSG00000280311, GOLGA3, MPHOSPH8, PPIAP28, XPO4, ENSG00000289217, RNF6, AL138966.2, ENSG00000218198, RPL21, ENSG00000234772, ENSG00000275294, LNX2, ENSG00000186184, PAN3, LINC00365, ENSG00000232117, LINC02343,
RNY4P14, ENSG00000215483, FOXO1, WBP4, VWA8, VWA8-AS1, ENOX1, AL162713.1, AL162713.2, ENSG00000230731, SIAH3, ESD, ITM2B, TRIM13, MIR3613, SERPINE3, RNU6-65P, NAXD, NAXD-AS1, TUBGCP3, AL356740.3, CCNB1IP1, PARP2, AL355075.4, RPPH1,
ARHGEF40, HNRNPC, TRAV12-2, TRD-AS1, LOC100421646, ENSG00000280129, PSMB5, ACIN1, BCL2L2, BCL2L2-PABPN1, DHRS4L1, NRL, DCAF11, FITM1, AL136295.2, GMPR2, NEDD8, NEDD8-MDP1, KHNYN, CBLN3, SDR39U1, ENSG00000258744, RNU6-7, AL161665.2, SNX6,
NFKBIA, MIA2, ENSG00000214900, RN7SKP193, TXNDC16, GPR137C, PSMC6, AL163953.1, AP5M1, EXOC5, ARMH4, LINC00216, TIMM9, KIAA0586, SNAPC1, CHURC1-FNTB, CHURC1, FUT8, ENSG00000276116, MIR5694, ADAM21, SYNJ2BP, SYNJ2BP-COX16, KRT18P7, AC004828.2,
PAPLN, ENSG00000133961, AC005225.2, DLST, RPS6KL1, ACYP1, ZC2HC1C, ENSG00000259687, BATF, LINC02288, SPTLC2, CEP128, ENSG00000258675, KCNK13, ENSG00000275198, ENSG00000287663, DGLUCY, PPP4R3A, TRIP11, CPSF2, NDUFB1, SERPINA2, SERPINA5, AL049839.3, SERPINA13P,
RPL3P4, ENSG00000234648, CCDC85C, RPS2P3, WDR25, ENSG00000258620, MIR654, MIR300, MIR376B, MIR376A2, MIR376A1, PPP2R5C, ENSG00000259088, AL118558.3, ENSG00000289482, AL118558.4, MOK, ZNF839, ANKRD9, EXOC3L4, KLC1, XRCC3, PPP1R13B-DT, AL132712.1, ATP5MJ,
CEP170B, CDCA4, CRIP2, ENSG00000254279, IGHV3-52, IGHVIII-67-4, TJP1, AC022613.2, MIR211, ZNF770, RASGRP1, LOC105370777, AC013356.2, VPS18, INO80, OIP5-AS1, TP53BP1, MAP1A, SERF2, MIR1282, TRIM69, GABPB1, GABPB1-IT1, USP8, SPPL2A,
RPL32P30, AP4E1, ENSG00000273674, AC020891.2, MIR7973-2, TMOD3, RNU6-90P, ENSG00000259709, ARPP19, AC037433.1, AC103740.2, SNX1, CIAO2A, PPIB, TRIP4, MTFMT, CLPX, RNU5B-1, DPP8, SLC24A1, INTS14, C15orf61, IQCH-AS1, ENSG00000260657, SPESP1,
SPESP1-NOX5, ENSG00000259191, RPLP1, CD276, LOXL1, LOC124903523, AC023300.1, MIR6881, ENSG00000275527, CLK3, EDC3, RPP25, PPCDC, AC113208.5, MAN2C1, ENSG00000260274, HMG20A, PEAK1, LOC105370906, IDH3A, IREB2, CHRNA5, RASGRF1-AS1, BTBD1, MIR4515,
ZNF592, ENSG00000285667, PDE8A, ABHD2, AC013565.3, POLG, POLG-DT, POLGARF, MIR9-3HG, GDPGP1, CIB1, ENSG00000284626, ENSG00000258665, SLCO3A1, AC091544.4, FAM174B, ENSG00000272298, ENSG00000272888, ENSG00000288872, NR2F2, NR2F2-AS1, AC118658.1, OR4F14P, POLR3K, SNRNP25,
HBAP1, FAM234A, ENSG00000286901, MCRIP2, ANTKMT, HAGHL, ENSG00000259910, UNKL, UQCC4, AL133297.1, ENSG00000280327, IGFALS, HAGH, FAHD1, SYNGR3, AC005606.2, ELOB, AC092117.1, ZG16B, PRSS22, AC003965.2, LOC101929566, PAQR4, AC006111.1, DNASE1,
LOC105371062, PAM16, DNAJA3, MGRN1, AC027277.2, ENSG00000262703, Metazoa_SRP, GSPT1, AC010333.3, LINC02186, MIR365A, LINC03107, PDXDC1, AF001548.1, SMG1, ENSG00000260352, COQ7, COQ7-DT, IQCK, ACSM1, REXO5, ERI2, AC005632.6, AC012317.1, TNRC6A,
XPO6, SH2B1, AC133550.3, AC009093.4, ENSG00000198106, ENSG00000289029, ENSG00000290680, MVP, ENSG00000238045, TMEM219, ALDOA, TBX6, ZNF768, ENSG00000278922, ZNF747, ZNF747-DT, ENSG00000261459, ZNF764, MIR762HG, MIR4519, KAT8, AC135050.5, ARMC5, AC026471.1, AC074050.3,
DNAJA2, DNAJA2-DT, LINC02133, MIR6771, MIR3935, MT1F, CPNE2, ENSG00000260148, ARL2BP, ENSG00000260345, DOK4, RNU6-20P, BEAN1-AS1, CDH16, MATCAP1, AC009061.1, AC027682.5, DUS2, DDX28, MIR6773, CDH3, CDH3-AS1, VPS4A, NQO1, ST3GAL2,
MTSS2, ZNF19, TAT-AS1, PHLPP2, AC009097.4, DHX38, TXNL4B, ZNRF1, BCAR1, AC009054.1, CFDP1, AC009163.7, AC009163.6, NUDT7, MAF, AC099313.1, CMC2, CENPN, ENSG00000286221, ENSG00000279476, AC099524.1, ENSG00000289733, OSGIN1, ENSG00000260410, ADAD2-AS1,
KLHL36, AC025280.1, ZDHHC7, KIAA0513, AC092377.1, COX4I1, EMC8, ENSG00000289932, LINC01082, LINC02188, FBXO31, MAP1LC3B, MIR5189, ENSG00000261226, ANKRD11, ANKRD11-AS2, VPS9D1, ZNF276, TIMM22, MIR22HG, AC090617.3, ENSG00000279040, RAP1GAP2-AS1, GGT6, CAMTA2,
ENSG00000262678, GABARAP, ENSG00000279641, SLC2A4, TMEM102, RPL29P2, KDM6B, RNF227, VAMP2, TMEM107, ENSG00000266824, KRABD2, AC135178.4, CFAP52, ENSG00000244753, AC084167.1, ELAC2, AC005703.2, PIGL, UBB, ENSG00000290698, EVPLL, MFAP4, DHRS7B, AC068418.1,
LOC124903956, LINC03146, KSR1, LOC124900393, ENSG00000266190, AC002094.4, ENSG00000279532, BLTP2, PROCA1, MYO18A, NUFIP2, CORO6, MIR193A, AC003101.2, MYO1D-DT, LIG3, RASL10B, ENSG00000278638, SOCS7, PLXDC1, LINC00974, CNTD1, COA3, BECN1, PSME3,
MIR6781, RPL27, LOC124904138, RNU6-406P, MIR2117HG, MIR2117, ETV4, SLC25A39, ENSG00000267121, ARHGAP27, MAPT, WNT3, KPNB1, KPNB1-DT, TBKBP1, LRRC46, MRPL10, ENSG00000263798, AC018521.2, PRR15L, ATP5MC1, ENSG00000270781, SNF8, ENSG00000289021, PHOSPHO1,
AC027801.1, AC027801.3, AC015909.3, SPAG9, NME2, AC015912.1, AKAP1, AKAP1-DT, MSI2, AC015845.2, AC015813.1, SRSF1, ENSG00000266086, ENSG00000279069, MIR142HG, MIR142, SEPTIN4-AS1, LOC124904154, TRIM37, LOC124904039, MIR4729, DHX40, TBC1D3P1-DHX40P1, LOC105371848, USP32,
PPM1D, BRIP1, INTS2, TLK2, CYB561, TACO1, ICAM2, DDX5, CEP95, SMURF2, GNA13, RGS9, ENSG00000264093, ENSG00000279917, ENSG00000279361, WIPI1, PRKAR1A, ENSG00000283376, ABCA5, ENSG00000227036, RAB37, FDXR, SLC16A5, SLC25A19, GRB2,
ENSG00000265342, CASKIN2, SMIM5, ITGB4, ZACN, RHBDF2, MXRA7, JMJD6, METTL23, SEPTIN9, TK1, AFMID, CYTH1, C1QTNF1, AC100791.3, SLC26A11, SGSH, LOC400627, TMEM105, ENSG00000278200, ENSG00000289140, PDE6G, SLC25A10, ENSG00000262831, SLC16A3,
MIR6787, ENSG00000279066, ENSG00000176912, SMCHD1, CBX3P2, TGIF1, RALBP1, ENSG00000266604, AFG3L2, AC011731.1, AC007996.1, RPL10AP13, ZNF397, ZSCAN30, ZNF271P, AC011815.1, MOCOS, COSMOC, AC091151.5, ATP5F1A, ME2, RAB27B, RNU6-219P, ENSG00000276397, CIRBP,
AC005330.1, ENSG00000279488, ATP8B3, PLEKHJ1, MIR6789, AMH, TIMM13, RNU6-993P, ZNF57, NMRK2, AC016586.1, TINCR, ENSG00000269711, MAP2K7, AC010336.1, ZNF266, ENSG00000287275, C3P1, MRPL4, ATG4D, KRI1, ECSIT, PRDX2, THSD8, FARSA,
ENSG00000267582, BRME1, CC2D1A, AC008569.1, PGLYRP2, ENSG00000269516, HSH2D, C19orf44, CALR3, MED26, ENSG00000141979, ANO8, BST2, BISPR, MPV17L2, GATAD2A, LPAR2, LINC00662, LINC02987, UQCRFS1, UQCRFS1-DT, CCNE1, AC008798.2, ENSG00000289845, FFAR2,
ZNF790, ZNF345, ENSG00000291239, ZNF527, ZNF607, ENSG00000267552, MAP4K1, EIF3K, SARS2, MIR641, SERTAD1, AC010271.2, HNRNPUL1, AC011462.3, CEACAM1, ZNF234, ENSG00000289428, CEACAM16-AS1, BCL3, ENSG00000236807, LOC124900431, TOMM40, ENSG00000267282, ENSG00000267346, PPP1R13L,
ERCC1, EML2-AS1, DMPK, DACT3-AS1, AP2S1, MIR3190, MIR3191, SYNGR4, LMTK3, DBP, NUCB1, GYS1, RUVBL2, PIH1D1, RPS11, PNKP, ENSG00000269179, LOC105372441, CTU1, CLDND2, ENSG00000269403, PPP2R1A, ZNF480, AC010320.3, ZNF610,
ZNF701, LENG1, TMC4, RDH13, AC010327.5, AC010327.7, KMT5C, ISOC2, ZNF787, ENSG00000279794, ZSCAN5A, ZSCAN5A-AS1, ZNF805, ZNF550, ZNF552, LOC124904784, ZNF274, RNF225, LINC02560, ZNF446, AC012313.7, SLC27A5, AC012313.9, ENSG00000269032, ENSG00000290050,
ENSG00000236790, ENSG00000236008, RRM2, MIR4261, HPCAL1, GREB1, LOC100506405, AC113608.2, TTC32, ENSG00000271991, ENSG00000224361, RPS2P15, HADHA, HADHB, PPM1G, IFT172, ENSG00000230118, LTBP1, Y_RNA, CYP1B1-AS1, RNU6-951P, LINC02613, AC010883.3, ZFP36L2, LINC01126,
DYNC2LI1, LOC124907760, ENSG00000228481, RHOQ, ATP6V1E2, SOCS5, ENSG00000222005, AC073283.2, EPCAM, MSH2, EML6, LINC02579, AC007880.1, RN7SL211P, LINC01829, ARHGAP25, ANTXR1, ENSG00000275381, MXD1, MCEE, MPHOSPH10, SFXN5, PRADC1, CCT7, TET3,
AC073046.1, BOLA3, BOLA3-DT, MOB1A, MTHFD2, LINC01293, POLE4, TACR1-AS1, AC062037.3, MAT2A, POLR1A, PTCD3, IMMT, AC009309.1, KDM3A, FABP1, RPIA, EIF2AK3, KCNIP3, AC012307.1, TMEM127, KANSL3, ANKRD39, FAM178B, COX5B,
ACTR1B, TSGA10, AC079447.1, C2orf15, LIPT1, ENSG00000273155, SULT1C2, GMCL1P2, SULT1C4, MIR4435-2, AC017002.6, MERTK, POLR1B, ENSG00000237753, SLC20A1, CKAP2L, PAX8, MIR1302-3, ENSG00000287165, WASH2P, ACTR3, AC110769.2, AC110769.1, CCDC93, ENSG00000279227,
AC068282.2, POLR2D, UGGT1, ENSG00000289982, GPR148, PLEKHB2, NCKAP5-AS2, MGAT5, ENSG00000289534, AC105402.4, LYPD6B, ENSG00000228236, RND3, AC079790.1, PLA2R1, RBMS1, TANK, ENSG00000224467, AC008063.2, IFIH1, GCA, GRB14, COBLL1, AC019197.1, DCAF17,
METTL8, DYNC1I2, PDK1, ENSG00000225205, ATP5MC3, MTX2, LINC01116, LINC01117, NFE2L2, AC079305.1, RBM45, ITPRID2, ENSG00000260742, MIR1245A, MIR1245B, NEMP2, NEMP2-DT, NABP1, ENSG00000288900, LINC01825, DNAH7, HECW2, COQ10B, MARS2, FTCDNL1,
NDUFB3, HYCC2, CFLAR, STRADB, TRAK2, BMPR2, AC064836.3, NDUFS1, EEF1B2, ENSG00000229647, IDH1, IDH1-AS1, CTDSP1, TTLL4, MIR375, CFAP65-AS1, INHA, OBSL1, IRS1, AC010735.2, MFF, MFF-DT, SCARNA6, RAB17, RAB17-DT,
AGXT, ENSG00000215023, FAM240C, NRSN2-AS1, NRSN2, RBCK1, FAM110A, NOP56, MIR1292, IDH3B, ENSG00000228293, UBOX5, FASTKD5, CDC25B, AP5S1, SLX4IP, AL050403.2, ESF1, NDUFAF5, RRBP1, OVOL2, AL160411.1, RPS15AP1, ENSG00000286117, CST5,
RNU1-23P, NANP, ZNF337-AS1, NOL4L, MAPRE1, CBFA2T2, ACSS2, ENSG00000235214, EIF6, RBM39, ENSG00000289872, MTCL2, SNHG17, SNORA71D, RALGAPB, LPIN3, CCN5, TOMM34, SLPI, TNNC2, SNX21, CTSA, NEURL2, LOC101927377, ENSG00000289329,
LINC01523, LINC00494, ARFGEF2, KCNB1, RNU6-919P, KRT18P4, AL161937.1, LINC01275, LINC01270, LINC01271, RIPOR3-AS1, ADNP, ENSG00000235594, TFAP2C, PCK1, AL139349.1, PRELID3B, MTG2, ENSG00000289537, AL357033.3, MRGBP, BIRC7, EEF1A2, PTK6, AL121829.2,
ARFRP1, ZGPAT, ENSG00000273154, UCKL1, RNA5SP488, AJ009632.2, AP000477.2, ATP5PF, GABPA, LTN1, CCT8, TIAM1, TIAM1-AS1, SCAF4, URB1, ENSG00000256073, IFNAR1, ENSG00000289238, ENSG00000237945, RUNX1-AS1, DOP1B, CBR3-AS1, PIGP, VPS26C, AP001412.1,
ETS2, FAM3B, MX1, LINC00112, LINC00479, PRDM15, AP001619.1, C2CD2, ENSG00000289322, TFF1, AP001628.2, AP001053.1, ITGB2, DIP2A, ENSG00000289421, COMT, MIR4761, MIR185, ENSG00000235062, CRKL, PPM1F, ENSG00000224086, ENSG00000225741, IGLV3-19, ENSG00000274381,
GNAZ, GUSBP11, CHCHD10, SLC2A11, AP000350.5, LINC01638, Z93930.2, ZNRF3-AS1, AP1B1, ENSG00000290778, AC000035.1, ZMAT5, UQCR10, AC004882.3, OSBP2, DEPDC5, ENSG00000285404, AL008719.1, TOM1, AL008635.1, MB, APOL6, APOL2, TXN2, ENSG00000100101,
NOL12, TRIOBP, DMC1, LOC124905119, TEF, LINC01639, LOC124905134, ENSG00000235159, ENSG00000289044, GTSE1, GTSE1-DT, TRMU, TBC1D22A, BRD1, BX539320.1, LMF2, SYCE3, SETD5, EMC3, ENSG00000291224, FANCD2, ENSG00000291078, TAMM41, RN7SL147P, CRIP1P1,
CHCHD4, TMEM43, XPC, LSM3, COLQ, ANKRD28, DPH3, OXNAD1, RFTN1, ENSG00000289130, ENSG00000265028, ENSG00000272554, NGLY1, OXSM, ENSG00000271943, AZI2, ZCWPW2, ENSG00000283563, OSBPL10-AS1, GPD1L, AC092053.2, SLC25A38, AC104850.2, EIF1B, ENTPD3-AS1,
ENTPD3, XCR1, KIF9, KLHL18, IP6K2, QARS1, AC096920.1, TEX264, LOC124906237, ITIH4-AS1, RFT1, PRKCD, AC137936.1, FAM107A, THOC7, ATXN7, SCAANT1, PSMD6, MAGI1-IT1, AC114401.1, FRMD4B, AC134508.2, LOC124909396, ENSG00000291222, ENSG00000242911,
TFG, TMPRSS7, GTPBP8, AC074044.1, SIDT1, ZDHHC23, AC128687.2, QTRT2, CCDC191, ARHGAP31-AS1, TIMMDC1, ENSG00000272662, LRRC58, BTNL12P, GOLGB1, ENSG00000288868, PARP14, SLC49A4, HSPBAP1, ZNF148, ENSG00000289324, UROC1, CHCHD6, COPG1, HMCES,
AC137695.3, H1-8, CPNE4, ACP3, ENSG00000214289, COPB2, COPB2-DT, SLC25A36, PXYLP1, RNF7, ENSG00000285558, XRN1, RNA5SP143, TRPC1, ENSG00000241592, DIPK2A, PLSCR1, WWTR1, WWTR1-AS1, ENSG00000244541, MBNL1, MBNL1-AS1, LEKR1, CCNL1, RSRC1,
MLF1, MLF1-DT, IQCJ-SCHIP1, AC092943.2, SPTSSB, ENSG00000241767, PDCD10, TNFSF10, NCEH1, AC108667.2, NDUFB5, MRPL47, ENSG00000288698, ENSG00000238837, MIR1224, EIF4G1, TRA2B, CLDN1, IL1RAP, FGF12-AS2, OPA1, EEF1A1P23, LINC02026, LINC02028, ENSG00000289385,
ENSG00000225742, ENSG00000232873, RNU2-11P, TFRC, LINC00885, ENSG00000289219, PCYT1A, RN7SL738P, BDH1, ZNF721, ABCA11P, SLC49A3, TMEM175, GAK, MAEA, FAM53A, POLN, HAUS3, ENSG00000290263, RNF4, DOK7, LYAR, ZBTB49, STX18, STX18-AS1,
BLOC1S4, TADA2B, GRPEL1, ABLIM2, GMPSP1, FBXL5, ZEB2P1, NCAPG, DCAF16, SLIT2, ENSG00000248444, TBC1D19, LOC100533708, PSME2P4, FAM114A1, MIR574, N4BP2, ENSG00000205794, LINC02265, RBM47, LIMCH1, SNORA26, DANCR, LOC107986281, MIR4449,
AASDH, ENSG00000269921, TMPRSS11E, CDKL2, CNOT6L, ENSG00000289379, ENSG00000239793, BMP2K, BMP2K-DT, PAQR3, ENSG00000249307, CDS1, WDFY3, C4orf36, AFF1, HSD17B11, NUDT9, UBE2D3, RPL34, RPL34-DT, ENSG00000249257, PLA2G12A, AP1AR, ENSG00000260526, NEUROG2,
NEUROG2-AS1, BLTP1, ANKRD50, HSPA4L, KRT18P54, MGST2, TBC1D9, ENSG00000273472, INPP4B, ENSG00000151611, AC097372.1, TMEM184C, ENSG00000251298, LRBA, TMEM131L, PLRG1, FGG, ENSG00000287226, CBR4, ENSG00000251445, FBXO8, CEP44, AGA-DT, ENSG00000271538, ENSG00000254233,
ENSG00000248925, PDCD6, PDCD6-AHRR, TERT, LINC02236, ENSG00000243538, RNU6-1079P, NPR3, TARS1, ENSG00000249572, TTC23L, TTC23L-AS1, ENSG00000250886, SLC1A3, KRT18P31, TTC33, HMGCS1, NNT, MRPS30, MRPS30-DT, ENSG00000270830, RPL13AP13, GPBP1, ELOVL7, ENSG00000248884,
KGD4, FCHO2, ENSG00000272081, BTF3, ENSG00000272525, ANKDD1B, TBCA, ENSG00000249372, SCAMP1, SCAMP1-AS1, RPS23, COX7C, TMEM161B, TMEM161B-DT, MEF2C-AS2, LYSMD3, RFESD, RHOBTB3, ERAP2, PAM, GIN1, PPIP5K2, PJA2, WDR36, AC008572.1,
NREP, DCP2, HSD17B4, SRFBP1, PRRC1, GDF9, UQCRQ, VDAC1, AC008608.2, CAMLG, CATSPER3, PITX1, AC008406.3, PITX1-AS1, HNRNPA0, HSPA9, PROB1, ENSG00000254363, VTRNA1-1, ENSG00000292256, VTRNA1-2, AC005618.1, DIAPH1, DELE1, SPINK13,
ABLIM3, MIR145, CSF1R, ENSG00000253852, ANXA6, AC008641.1, CCDC69, SLC36A2, LARP1, AC010476.2, CCNG1, ENSG00000254186, PANK3, LINC01366, ENSG00000253348, LOC105377730, BNIP1, ENSG00000253172, ENSG00000250256, SFXN1, ENSG00000251458, NOP16, HIGD2A, TSPAN17, PRR7,
ENSG00000246334, ENSG00000248996, ENSG00000253698, CANX, ENSG00000285865, RNF130, MYLK4, ENSG00000230438, ENSG00000229282, LOC105374901, AL139095.5, ENSG00000230570, TFAP2A-AS2, ENSG00000274541, AL022724.2, SIRT5, GMPR, ATXN1, ENSG00000229931, ENSG00000289863, NHLRC1, MRS2, C6orf62, LINC02828, CARMIL1,
U91328.2, H3C1, H4C1, H1-2, H1-4, ENSG00000291338, H2BC8, H2AC8, H4C8, ENSG00000289447, BTN2A3P, H4C9, H3C10, H2BC15, H2AC15, H1-5, ENSG00000280107, ZKSCAN4, HLA-F, ENSG00000225864, HCP5B, RN7SL353P, SLC44A4, EHMT2-AS1, TAP2,
ENSG00000250264, AL645941.3, COL11A2, SLC39A7, RXRB, TAPBP, BAK1, NUDT3, ZNF76, MIR3925, PI16, CCDC167, ENSG00000220076, LOC105379699, ENSG00000237947, BYSL, MED20, ENSG00000288721, UBR2, ATP6V0CP3, ENSG00000231113, GNMT, AL136304.1, AL359813.2, VEGFA,
ENSG00000231881, CD2AP, ENSG00000270761, EFHC1, GSTA3, ENSG00000288014, GCLC, PTP4A1, AL135905.1, LOC128125822, ENSG00000226840, AL132875.3, IBTK, ME1, SYNCRIP, EPHA7, ENSG00000289081, FUT9, FUT9-DT, NDUFAF4, ENSG00000216378, LINC02532, MTRES1, RPL23AP50, AMD1,
SLC60A2, SLC60A2-DT, RWDD1, DCBLD1, HSF2, HEY2-AS1, RNF146, PTPRK, ENSG00000289190, AKAP7, MED23, ENPP3, AL355881.1, LINC01010, HBS1L, LOC124901405, NHSL1, VTA1, NMBR, LTV1, SHPRH, STXBP5-AS1, ENSG00000289851, ENSG00000236591, ZBTB2,
ESR1, MIR1273C, SYNJ2-IT1, RSPH3, TAGAP-AS1, ENSG00000223485, PHF10, AL354892.1, AL354892.2, FAM120B, DLL1, LOC105375118, GET4, ADAP1, TMEM184A, PSMG3, TTYH3, LINC02983, ENSG00000235944, ENSG00000291099, DAGLB, INTS15, ENSG00000290835, GLCCI1, SCIN,
TSPAN13, ENSG00000236318, AC006482.1, DNAH11, CDCA7L, CYCS, AC004549.1, RPS2P30, AC005154.4, TRGV7, ENSG00000226212, TRG-AS1, TRGV5P, CDK13, ENSG00000259826, COA1, PPIA, ADCY1, TNS3, UPP1, LOC124901632, EGFR, NIPSNAP2, ENSG00000289108, GUSB,
RABGEF1, AC027644.3, LIMK1, ENSG00000279005, HIP1, POR, MIR4651, ENSG00000290729, ENSG00000289059, YWHAG, SEMA3C, RUNDC3B, DBF4, SLC25A40, AC079760.1, CYP51A1, CYP51A1-AS1, CDK6, PPP1R9A, KPNA7, ATP5MF, ATP5MF-PTCD1, ZBED8L, CYP3A43, ZKSCAN1,
TRAPPC14, ENSG00000289886, MUC12-AS1, TRIM56, MOGAT3, IFT22, AC005086.2, FBXL13, ARMC10, DNAJC2, PSMC2, ORC5, ENSG00000228393, SRPK2, EFCAB10, ENSG00000243193, DNAJB9, THAP5, IFRD1, ST7-AS2, GPR37, IMPDH1, ENSG00000242588, CALU, AHCYL2,
MEST, ENSG00000227073, CREB3L2, RNU6-1272P, LUC7L2, FMC1, FMC1-LUC7L2, NDUFB2, NDUFB2-AS1, PRSS37, GSTK1, ZNF786, ABCB8, CDK5, CCT8L1P, LINC01022, MIR5707, ESYT2, CLN8, KBTBD11-OT1, RP1L1, ENSG00000227203, DLC1, ENSG00000279271, ENSG00000280453,
INTS10, DMTN, CHILL1, KCTD9, CDCA2, ENSG00000279041, KRT18P37, ATP6V1G1P2, ENSG00000253455, ENSG00000253702, RB1CC1, ENSG00000288818, MRPL15, BPNT2, LINC01602, AC104350.1, LINC03133, SDCBP, RPL7, ELOC, GDAP1, AC103952.1, HNF4G, PEX2, ENSG00000288756,
CA2, ENSG00000253549, RMDN1, CPNE3, DECR1, LOC124906712, OTUD6B, OTUD6B-AS1, TRIQK, CIBAR1, CIBAR1-DT, RBM12B, RBM12B-DT, RBM12B-AS1, GEM, RAD54B, INTS8, MIR3150BHG, MIR3150A, UQCRB, UQCRB-AS1, ENSG00000270682, NIPAL2, VPS13B, VPS13B-DT,
RNF19A, AP003472.2, YWHAZ, AP000426.1, ENSG00000282989, ENSG00000253633, SYBU, ENSG00000241385, HAS2, AC016405.2, AC068228.3, SACK1A, ENSG00000253258, RN7SKP155, FER1L6-AS1, AC100871.2, TMEM65, RNF139, NDUFB9, TATDN1, LRATD2, ENSG00000253438, PVT1, MIR1207, CYRIB,
ENSG00000289050, ZFAT, KHDRBS3, AC040914.1, TSNARE1, AC134682.1, PSCA, LY6D, AC083841.2, ENSG00000291308, EEF1D, TIGD5, ZNF623, MIR937, PLEC, PARP10, EXOSC4, AC109322.1, ENSG00000290230, FBXL6, SLC52A2, SLC33A2, RECQL4, LRRC14, LRRC24,
ZNF250, ZNF252P-AS1, ZNF252P, AK3, AL353151.2, CD274, DMAC1, SNAPC3, AL591222.1, ENSG00000277653, CAAP1, APTX, SMU1, BAG1, UBAP2, RN7SKP114, ENSG00000288949, ENSG00000180071, ENSG00000204860, ENSG00000184523, AL512625.2, FXN, ENSG00000285130, SMC5, ENSG00000268364,
ZFAND5, ENSG00000288865, RPS2P34, HNRNPK, RMI1, AL161447.2, ISCA1, ENSG00000287750, GADD45G, AUH, ENSG00000290644, CARD19, LOC101927993, MIRLET7A1HG, CDC14B, CTSV, TSTD2, NCBP1, MSANTD3, NIPSNAP3A, NIPSNAP3B, RNU6-1013P, PRPF4, CDC26, HDHD3,
ENSG00000227482, AKNA, TMEM268, GSN, AL513122.2, TTLL11, RBM18, MRRF, RC3H2, GOLGA1, NIBAN2, STXBP1, SH2D3C, CDK9, MIR3960, MIR2861, MIR4672, AK1, AL360268.2, LCN2, URM1, SH3GLB2, PTPA, AL353803.5, LINC01503,
NTMT1, UBE2V1P4, GPR107, ENSG00000289226, FIBCD1, ENSG00000291303, SETX, TSC1, GFI1B, RPL7A, SNORD36B, SNORD24, RXRA, MIR4669, PPP1R26, MRPS2, PIERCE1, KCNT1, NACC2, LINC01451, DIPK1B, AJM1, PHPT1, ENSG00000288873, SAPCD2,
RNF224, STPG3-AS1, EXD3, NOXA1, ENTPD8, MRPL41, ARRDC1, ENSG00000283411, ENSG00000233998, SLC25A6, STS, PUDP, MIR4767, TBL1X, ENSG00000289959, PDHA1, ENSG00000223714, SLC9A7, RGN, CDK16, AL591503.1, WDR13, PCSK1N, WDR45, ENSG00000288053,
SYP, SYP-AS1, USP27X-DT, MAGED1, IQSEC2, MPV17L2P1, SMC1A, RIBC1, TSR2, AMER1, AL356317.2, DLG3, PBDC1, TSPAN6, NRK, KRT18P49, RNF113A, NDUFA1, NKAP, ENSG00000101883, NKAPP1, XPNPEP2, HS6ST2, LINC00629, EOLA1,
ENSG00000241489, EOLA1-DT, CD99L2, LOC124905237, DUSP9, L1CAM, RAB39B, SPRY3, TMLHE, WASH6P

Transcription factor: NR5A2 (nuclear receptor subfamily 5 group A member 2)
